microRNA set: negative regulation of cardiac muscle hypertrophy (GO:0010614)
Species: Mus musculus
Database: miEAA, GO Annotations indirect mature

microRNAs (61):
mmu-miR-1192 mmu-miR-1193-3p mmu-miR-1194 mmu-miR-1195 mmu-miR-122-5p mmu-miR-136-5p mmu-miR-139-5p mmu-miR-146a-3p mmu-miR-146a-5p mmu-miR-146b-5p mmu-miR-155-5p mmu-miR-15a-5p mmu-miR-188-5p mmu-miR-1928 mmu-miR-1941-5p mmu-miR-201-5p mmu-miR-204-5p mmu-miR-205-5p mmu-miR-211-5p mmu-miR-221-3p mmu-miR-222-3p mmu-miR-223-3p mmu-miR-23b-3p mmu-miR-24-3p mmu-miR-26a-5p
mmu-miR-27b-3p mmu-miR-298-5p mmu-miR-3069-3p mmu-miR-3089-5p mmu-miR-3095-3p mmu-miR-3098-5p mmu-miR-3102-3p mmu-miR-324-3p mmu-miR-329-3p mmu-miR-344-3p mmu-miR-34a-3p mmu-miR-34a-5p mmu-miR-34c-5p mmu-miR-362-3p mmu-miR-376c-3p mmu-miR-377-3p mmu-miR-378a-3p mmu-miR-380-3p mmu-miR-384-3p mmu-miR-466d-5p mmu-miR-466f-3p mmu-miR-466i-5p mmu-miR-466k mmu-miR-466l-5p mmu-miR-466m-3p
mmu-miR-466o-3p mmu-miR-466q mmu-miR-467f mmu-miR-495-3p mmu-miR-511-5p mmu-miR-665-3p mmu-miR-669c-3p mmu-miR-669f-3p mmu-miR-709 mmu-miR-804 mmu-miR-92a-2-5p
